# omega peptidase activity

Organism: Mus musculus
Source: Gene Ontology annotations
Aspect: molecular function
Evidence codes: IEA electronic annotation; ISO sequence orthology; ISS sequence or structural similarity

Catalysis of the cleavage of non-standard peptide bonds releasing substituted amino acids such as pyroglutamate or cleave isopeptide bonds, such as many deubiquitinating enzymes.

Genes annotated directly (3):
- Uchl1 (ubiquitin carboxy-terminal hydrolase L1): enables, ISS; ISO
- Apeh (acylpeptide hydrolase): enables, IEA; ISS; ISO
- Ggh (gamma-glutamyl hydrolase): enables, IEA

Further genes annotated to more specific terms (7):
- Asrgl1 (asparaginase like 1)
- Ggt1 (gamma-glutamyltransferase 1)
- Ggt5 (gamma-glutamyltransferase 5)
- Ggt6 (gamma-glutamyltransferase 6)
- Ggt7 (gamma-glutamyltransferase 7)
- Pgpep1 (pyroglutamyl-peptidase I)
- Trhde (TRH-degrading enzyme)

Identifier: GO:0008242
Parent terms: is a peptidase activity
Child terms with annotated genes: leukotriene-C(4) hydrolase activity (2); beta-aspartyl-peptidase activity (1); pyroglutamyl-peptidase activity (2); gamma-glutamyl-peptidase activity (1); glutathione gamma-glutamate hydrolase (4)
